Organism: Canis lupus familiaris
Source: Gene Ontology annotations
Aspect: biological process
Evidence codes: IBA biological aspect of ancestor; IEA electronic annotation

Genes annotated directly (4):
- ANGPT1 (angiopoietin 1): involved in, IEA
- ANGPT2 (angiopoietin 2): involved in, IEA
- SERPINE1 (serpin family E member 1): involved in, IBA
- SERPINF2 (serpin family F member 2): involved in, IBA

Further genes annotated to more specific terms (13):
- APOH (apolipoprotein H)
- CD36 (CD36 molecule)
- EMILIN2 (elastin microfibril interfacer 2)
- ENPP4 (ectonucleotide pyrophosphatase/phosphodiesterase 4)
- F12
- F2
- F2R
- HPSE (heparanase)
- HRG (histidine rich glycoprotein)
- NFE2L2 (NFE2 like bZIP transcription factor 2)
- PRDX2 (peroxiredoxin 2)
- ST3GAL4 (ST3 beta-galactoside alpha-2,3-sialyltransferase 4)
- THBS1 (thrombospondin 1)

GO term: positive regulation of coagulation
Any process that activates or increases the frequency, rate or extent of coagulation.
Identifier: GO:0050820
Synonyms: positive regulation of clotting; up regulation of coagulation; up-regulation of coagulation; upregulation of coagulation
Parent terms: is a regulation of coagulation; is a positive regulation of multicellular organismal process
Regulates: positively regulates coagulation
Child terms with annotated genes: positive regulation of blood coagulation (15)
